GO0046326 positive regulation of glucose import
Homo sapiens, miEAA, miRWalk GO mature

microRNAs (63):
hsa-let-7a-5p, hsa-let-7b-5p, hsa-let-7e-5p, hsa-miR-100-5p, hsa-miR-124-3p, hsa-miR-125a-5p, hsa-miR-125b-5p, hsa-miR-126-3p, hsa-miR-1296-5p, hsa-miR-143-3p, hsa-miR-145-5p, hsa-miR-146a-5p, hsa-miR-148a-3p, hsa-miR-149-3p, hsa-miR-149-5p, hsa-miR-152-3p, hsa-miR-155-5p, hsa-miR-15a-5p, hsa-miR-16-5p, hsa-miR-184, hsa-miR-185-5p, hsa-miR-18a-5p, hsa-miR-192-5p, hsa-miR-193b-3p, hsa-miR-19a-3p,
hsa-miR-19b-3p, hsa-miR-205-5p, hsa-miR-21-5p, hsa-miR-215-5p, hsa-miR-217-5p, hsa-miR-22-3p, hsa-miR-221-3p, hsa-miR-223-3p, hsa-miR-24-3p, hsa-miR-26b-5p, hsa-miR-27a-3p, hsa-miR-29a-3p, hsa-miR-29b-3p, hsa-miR-29c-3p, hsa-miR-302a-3p, hsa-miR-302b-3p, hsa-miR-302c-3p, hsa-miR-302d-3p, hsa-miR-320a-3p, hsa-miR-324-5p, hsa-miR-335-5p, hsa-miR-33a-5p, hsa-miR-372-3p, hsa-miR-374b-5p, hsa-miR-375-3p,
hsa-miR-376a-3p, hsa-miR-423-3p, hsa-miR-451a, hsa-miR-484, hsa-miR-505-5p, hsa-miR-7-5p, hsa-miR-708-5p, hsa-miR-744-5p, hsa-miR-877-3p, hsa-miR-92a-3p, hsa-miR-93-5p, hsa-miR-96-5p, hsa-miR-98-5p
